# delayed male fertility

Organism: Mus musculus
Source: Mouse Genome Informatics, Mammalian Phenotype annotations of single-gene genotypes

ability of a male organism to produce live offspring occurring at a later than expected age

Genes whose perturbation gives this phenotype (9):
- Fshr (follicle stimulating hormone receptor): Fshr<tm1Saco>/Fshr<tm1Saco> PMID:11466221
- Ccdc157 (coiled-coil domain containing 157): Ccdc157<em1Ymxi>/Ccdc157<+> PMID:38509755
- vc (vacillans): vc/vc
- Alk (anaplastic lymphoma kinase): Alk<tm1.1Rhp>/Alk<tm1.1Rhp> PMID:25955180
- Inhba (inhibin beta-A): Inhba<tm2Zuk>/Inhba<tm2Zuk> PMID:10932194
- Acvr2a (activin receptor IIA): Acvr2a<tm1Zuk>/Acvr2a<tm1Zuk> PMID:7885474
- Ghr (growth hormone receptor): Ghr<tm1Jjk>/Ghr<tm1Jjk> PMID:12297526
- Akap12 (A kinase anchor protein 12): Akap12<tm1Ihg>/Akap12<tm1Ihg> PMID:18593908
- Fhl5 (four and a half LIM domains 5): Fhl5<tm1Saco>/Fhl5<tm1Saco> PMID:15247423

Identifier: MP:0008975
Parent terms: is a delayed fertility
